Relations of Homo sapiens CD34 in MSigDB transcription factor motif sets, through Pathway Commons

CD34 has its expression controlled by AR; GATA1; GATA3; LMO2; MEF2A.